cardiac pacemaker cell development
Homo sapiens, Harmonizome dataset GO Biological Process Annotations 2025

The process whose specific outcome is the progression of a pacemaker cell over time, from its formation to the mature state. Pacemaker cells are specialized cardiomyocytes that are responsible for regulating the timing of heart contractions. (Gene Ontology, GO_0060926)

Link: http://amigo.geneontology.org/amigo/term/GO:0060926
Set type: biological process
Association: gene-biological process associations from curated gene annotations
Measurement: association by literature curation

Genes (7):
- BMPR1A (bone morphogenetic protein receptor type 1A)
- ISL1 (ISL LIM homeobox 1)
- MAML1 (mastermind like transcriptional coactivator 1)
- SHOX2 (SHOX homeobox 2)
- TBX18 (T-box transcription factor 18)
- TBX3 (T-box transcription factor 3)
- TBX5 (T-box transcription factor 5)
